# spermatogenic failure 79

Organism: Homo sapiens
Source: Alliance of Genome Resources disease annotations
Evidence codes: IAGP association of genotype and phenotype

A spermatogenic failure characterized by an abnormal acrosome reaction and impaired membrane potential after capacitation that has material basis in homozygous mutation in the KCNU1 gene on chromosome 8p11.23.

Associated genes (1):
- KCNU1 (potassium calcium-activated channel subfamily U member 1): implicated, IAGP

Identifier: DOID:0070578
Synonyms: SPGF79
Parent terms: is a autosomal recessive disease; is a spermatogenic failure
